Organism: Homo sapiens
Source: miEAA, miRTarBase mature

microRNAs (23):
hsa-let-7c-3p, hsa-miR-124-3p, hsa-miR-1260b, hsa-miR-155-5p, hsa-miR-15a-5p, hsa-miR-15b-5p, hsa-miR-16-5p, hsa-miR-195-5p, hsa-miR-19a-3p, hsa-miR-19b-3p, hsa-miR-203a-3p, hsa-miR-221-3p, hsa-miR-30c-1-3p, hsa-miR-30c-2-3p, hsa-miR-3115, hsa-miR-539-5p, hsa-miR-548at-5p, hsa-miR-5680, hsa-miR-6731-5p, hsa-miR-6788-5p, hsa-miR-6871-5p, hsa-miR-6878-5p, hsa-miR-8085

microRNA set: DDX3Y
